Organism: Homo sapiens
Source: Enrichr library GTEx Aging Signatures 2021
Set type: genes differentially expressed between older and younger samples
Resource: https://gtexportal.org/

Up-regulated or higher (250):
ADCYAP1 ADGRG5 ADH4 ADRB2 AGR2 AKAP4 ANKRD18A ANXA8 AP1M2 APOA2 APOBEC3H ARHGAP36 ASAP1-IT2 ATP6V0A4 BHLHE22 BIRC6-AS2 BIRC7 BPIFB1 BPIFB2 BTNL3 C10orf105 C10orf55 C11orf21 C20orf203 C5orf58
CALCB CAMP CARTPT CCL11 CCL13 CCL19 CCL3 CCL3L3 CCL4 CCL4L2 CCN1 CD244 CD3D CD69 CD7 CDH4 CDKN1A CGA CHGA CLDN9 CLEC4E CP CRABP1 CRISP3 CRPPA-AS1
CRTAM CRYBA2 CXCL14 CXCL8 CXCR2 CYP19A1 CYP2C9 CYP4A11 CYTL1 DEFB1 DTHD1 EEF1A1P23 ELAVL4 EN1 EPHA6 FABP6 FAM177B FAM238A FBP2 FCRL1 FCRL3 FCRL5 FDCSP FGF14-IT1 FGFBP2
FMNL1-DT FMO3 FOS FSHB GABRA2 GBA3 GCGR GDA GDF15 GH1 GLDN GLRA3 GNLY GPR141 GPR183 GZMB GZMH HADHAP1 HBA1 HBA2 HBB HBD HHATL HS3ST4 HSFX3
HSFX4 HSPD1P5 IL1A IL20 INSL3 INSM1 ITGB2-AS1 KCNJ1 KIR2DL4 KLRB1 KLRC1 KLRF1 KLRK1 KRT27 KRTAP5-1 LIF LIF-AS2 LINC00313 LINC00485 LINC00595 LINC01198 LINC01374 LINC01506 LINC01508 LINC01664
LINC01736 LNCOG LOC100419679 LOC100506178 LOC100507334 LOC101927237 LOC101927392 LOC101928371 LOC105378231 LOC440895 LOC646665 LPAR3 LRRC26 LRRTM3 LRRTM4 LY6D MIR7-3HG MROCKI MS4A4E MT1JP MTHFD2P1 MUC13 MUC19 MUC7 MUSK
MYEOV NLRP6 NME8 NPAS4 NPIPB2 NR4A2 NTS NUGGC OFD1P17 OR2A20P OR2B6 OR7E28P P2RY10 PCDH10-DT PCP4 PF4 PIP PLCH2 PLXNA4 PPP1R17 PPP2R2B PRDM1 PRDM7 PRL PTCHD4
PURPL PYHIN1 RBM39P1 RGS1 RN7SL138P RN7SL15P RN7SL263P RPL13AP13 RPL17P34 RPL21P46 RPL7AP14 RPS2P15 RPS3AP53 RPSAP16 RTP5 RXFP2 RXFP3 S100P SCAND3P1 SCAT8 SCG2 SCIRT SCML4 SDR16C5 SEMA3E
SEMG1 SEZ6L SH2D1A SHOX2 SIGLEC8 SIK1 SLC24A2 SLC28A3 SLN SLURP1 SMR3B SNORD35A SPHKAP SPINK6 STRA6 STYK1 SUSD4 SV2C TAC1 TAC3 TAF5LP1 TBC1D3D TECRL TERLR1 TFAP2C
TGFBR3L TH THEMIS TINCR TMEM14EP TMEM196 TMPRSS11B TNFRSF18 TRAT1 TRDN TREML1 TRPA1 TTC3-AS1 UBASH3A UGT2B7 UTS2 VN1R99P VSTM2A XCL2 YWHAH-AS1 ZBP1 ZFP57 ZG16B ZIC4 ZNF683

Down-regulated or lower (250):
LINC02181, ZNF541, RNASE7, PAQR8, WNT2, CNGA1, GRM3, CD36, SOWAHB, ATP2B3, HLA-DPB2, PPP1R13B-DT, FNDC7, LINC02368, FOXD4L4, HACD1, MYLK2, VEGFD, RPS27AP6, LOC728877, DNAJC5G, C8orf74, LOC105369911, PCP2, CHRNA6,
LINC01607, UGT1A7, PEG10, TRIM67, CRIPTO, SACK1A, SPATA31J1, GHET1, GUCA1C, CSPG4P13, NPAP1, RNU6-1189P, FEZF1-AS1, RTN2, SYNPO2L, RPL23AP21, RPS6P16, GIPR, RPL37P11, ELSPBP1, LDLRAD1, RTP3, SULT1E1, ANKRD30B, TSPAN12,
NDNF, TNN, TPSAB1, KLK12, BCO2, KLK15, LOC441907, LYPD6, PPP1R1C, DUSP26, RPL7AP63, SIGLEC14, FN1, COLEC10, VDAC1P11, LOC112267895, ACSM3, ADAM1B, COP1-DT, ETNPPL, CHST2, TAC4, DNAJC22, LINC00323, GATD3,
PKD1L2, CTSG, NTM, CASR, CFAP74, MKRN3, LINC02068, GTF2A1L, HTR4, TTK, LINC00519, CKMT1A, ADGRF4, KDF1, TPI1P2, GRAMD4P8, SCN5A, LUZP2, SPAG17, ILDR1, PLS3-AS1, CAV3, RAB3B, TMEM229A, MYBPHL,
B4GALNT2, MTND1P8, SLC27A2, CCL18, ANKRD2, ADAM21, AKR1C3, ADAMTS16, ARL14, HEPHL1, SCGB1D2, CNTN5, LINC01829, LRRC2, GSDMA, MARVELD2, PARP4P2, SLC28A2-AS1, CA8, LINC01634, LRRN4CL, FGG, BABAM2, IGF2BP1, LINC02518,
GUCY1B2, GRAMD1C, SACK1A-AS1, LINC01167, AQP2, IDO2, GML, TPSD1, CYP11B2, ACE, SLC17A7, SLC13A5, LINC01992, TOX3, CALN1, PLEKHA5, CLCA2, LINC01505, SAMD3, LOC101927543, LINC02177, RASGRF1, ALDH1A2, TMC1, GBP7,
ESPNL, ATP10A, TEX15, CYSLTR2, CALR3, SALL4, DHX40P1, TMEM246-AS1, DCSTAMP, PKD1P5, TRIM31-AS1, LOC100507477, FGD5P1, NANOGP8, LNX1-AS1, XKR3, PLPP2, SEMA7A, ITIH2, CFHR3, ENTPD3, OCA2, DPP4-DT, EVX1-AS, PAH,
PSG3, DGAT2, CMKLR2, KCNS1, TXLNB, SERPIND1, PDE6A, NPR3, PKNOX2, CYP26A1, REEP1, RNF39, GSTT3P, LINC00298, RNU6ATAC16P, RPL39L, CREB3L3, LOC105373244, MYB, TRIM54, ADGRV1, SLC30A3, SEPTIN7P11, TEKT1, OSBPL6,
TMEM132E, DLG1-AS1, SLC40A1, MIR325HG, LOC100421468, HSFX1, SEPHS1P6, TMEM200A, STON1-GTF2A1L, MATN4, ACTG1P24, C11orf52, ECHDC3, DDIT4L, LOC284798, TRIM17, CYB5A, TPRG1-AS1, CRISP1, SSC4D, FFAR1, DCLK3, ERVFRD-1, MRPS9-AS2, ISM2,
HSPB7, PCYT1B, ENO1-AS1, TRIM36, CBLIF, LOC101929460, SATL1, SULT2A1, KRT18P34, LOC105375115, SEPTIN12, LOC100653233, TMT1B, FNDC1, PLPPR1, SLC6A20, SLC35F3, SRGAP3-AS4, SACS-AS1, SALRNA2, ORM2, SPDYE21, NLRP2, LINC02554, LINC00200

Set: GTEx AdrenalGland 20-29 vs 60-69
